Organism: Homo sapiens
Source: miEAA, NPInter mature

microRNAs (19):
- hsa-miR-100-5p
- hsa-miR-10a-3p
- hsa-miR-10b-3p
- hsa-miR-29a-5p
- hsa-miR-29b-2-5p
- hsa-miR-3202
- hsa-miR-326
- hsa-miR-330-3p
- hsa-miR-339-5p
- hsa-miR-374c-5p
- hsa-miR-510-5p
- hsa-miR-544b
- hsa-miR-571
- hsa-miR-655-3p
- hsa-miR-665
- hsa-miR-6835-3p
- hsa-miR-7-2-3p
- hsa-miR-760
- hsa-miR-877-3p

microRNA set: ALG3
